GO term: catecholamine catabolic process
Species: Rattus norvegicus
Database: Gene Ontology annotations
Description: The chemical reactions and pathways resulting in the breakdown of any of a group of physiologically important biogenic amines that possess a catechol (3,4-dihydroxyphenyl) nucleus and are derivatives of 3,4-dihydroxyphenylethylamine.
Identifier: GO:0042424
Synonyms: catecholamine breakdown; catecholamine catabolism; catecholamine degradation
Parent terms: is a catecholamine metabolic process; is a catechol-containing compound catabolic process; is a biogenic amine catabolic process
Child terms with annotated genes: dopamine catabolic process (6)
Aspect: biological process
Evidence codes: IBA biological aspect of ancestor; ISO sequence orthology; ISS sequence or structural similarity; NAS non-traceable author statement

Genes annotated directly (3):
- Maoa (monoamine oxidase A): involved in, NAS PMID:12388421
- Tomt (transmembrane O-methyltransferase): involved in, ISS; IBA
- Comt (catechol-O-methyltransferase): involved in, ISS; IBA; ISO

Further genes annotated to more specific terms (4):
Aldh2 Dbh Slc6a3 Sult1a1
